Thanatophoric dysplasia type 1
Homo sapiens, Enrichr library Rare Diseases AutoRIF ARCHS4 Predictions

Set type: genes associated with a disease
Resource: https://amp.pharm.mssm.edu/geneshot/

Genes (200):
FBXL19, U2AF2, PRKACA, CENPB, DLST, SORBS3, MINK1, ATP2A2, ERF, NCOR2, ANXA6, ADGRA2, UPF1, NACC2, SRRM2, PLXNB2, RAB11FIP5, KHSRP, ABL1, UBE2Z, ACTN1, FLNA, SEC16A, RUSF1, PRR12,
DNM2, PIP5K1C, SH3PXD2A, PRRC2A, NOMO1, COL6A1, ACIN1, HNRNPUL1, FSTL1, FAM168B, TBC1D9B, SZRD1, ARHGEF17, INF2, COL18A1, SPTBN1, ACTN4, SNRNP70, SEC61A1, CHPF2, ARHGEF11, SHC1, MAPKAPK2, MEGF8, KDM5C,
HDAC7, GRINA, NEURL4, FLII, BCAR1, PTPN23, ZDHHC5, MYO9B, CKAP4, CAPNS1, BCL9L, MMP14, CTIF, CHPF, TSPAN9, POFUT2, YKT6, CHMP4B, SDF4, ADD1, ABCC1, NUCB1, INPPL1, MOGS, PPP1R9B,
HTT, PHRF1, SCAF1, ZSWIM8, ATXN2L, LZTS2, CCAR2, PPP1R12C, SELENON, STRN4, PBX2, SBF1, GALNT2, NUMA1, SEPTIN9, PRKCSH, PDGFRB, APP, RAB35, SIN3B, GANAB, CARM1, PTPA, DNAJB2, LAMP1,
CMTR1, CIC, TFE3, LASP1, ZC3H7B, ZNF865, SNX33, COL5A1, CLPTM1, SKI, HNRNPUL2, ATXN7L3, RAD23B, NELFB, NDST1, DAPK3, ARHGEF2, SLC39A7, SPTAN1, SH3BP5L, ARHGAP35, SLC4A2, SURF4, EFEMP2, EIF4G1,
COL16A1, KIF1C, DAG1, LRP1, PLXNA1, AP3D1, PTK7, NFE2L1, RP11-958N24.1, DVL3, ANKRD52, APH1A, LRP10, MPRIP, SLC12A4, SUPT6H, LAMB1, INTS1, NACC1, MRC2, DAB2IP, LAMB2, TMEM63B, TTYH3, NIBAN2,
BTBD2, CLIP2, FKBP10, LAMC1, BAG6, MAP4, GPC1, PNPLA6, ISY1-RAB43, CNOT12, MLLT1, ATN1, PLEKHM2, TPM4, TMEM184B, ARFGAP1, PRRC2B, TLN1, ATRN, SYMPK, REXO1, SERPINH1, GNB2, TIMP2, BLTP2,
TMEM259, MTSS2, GTF3C1, MGAT4B, HDLBP, ANAPC2, HNRNPL, CD81, KIRREL1, GPR107, BCL2L2, GNB1, ZCCHC24, MXRA8, NOP9, MYO1C, RRBP1, TAOK2, SMG5, NID1, AKT1, SREBF2, CDC42BPB, MYH9, WDR1
